Set: Degradation of beta catenin
Species: Homo sapiens
Database: Harmonizome dataset PID Pathways
Link: http://public.ndexbio.org/#/network/61b6f2fc-6191-11e5-8ac5-06603eb7f303
Set type: pathway
Association: protein-pathway associations from curated pathways
Measurement: association by literature curation

Genes (17):
- APC (APC regulator of Wnt signaling pathway)
- AXIN1 (axin 1)
- AXIN2 (axin 2)
- CSNK1A1 (casein kinase 1 alpha 1)
- CSNK1D (casein kinase 1 delta)
- CTNNB1 (catenin beta 1)
- CUL1 (cullin 1)
- DVL1 (dishevelled segment polarity protein 1)
- DVL2 (dishevelled segment polarity protein 2)
- DVL3 (dishevelled segment polarity protein 3)
- FZD5 (frizzled class receptor 5)
- GSK3A (glycogen synthase kinase 3 alpha)
- GSK3B (glycogen synthase kinase 3 beta)
- LRP6 (LDL receptor related protein 6)
- SKP1 (S-phase kinase associated protein 1)
- SSPOP (SCO-spondin, pseudogene)
- WNT3A (Wnt family member 3A)
